spliceosomal tri-snRNP complex assembly
Danio rerio, Gene Ontology annotations

The formation of a tri-snRNP complex containing U4 and U6 (or U4atac and U6atac) snRNAs and U5 snRNAs and associated proteins. This includes reannealing of U4 and U6 (or U4atac and U6atac) snRNAs released from previous rounds of splicing to reform the U4/U6 snRNP (or U4atac/U6atac snRNP) as well as the subsequent association of the U5 snRNP with the U4/U6 snRNP (or U4atac/U6atac snRNP) to form a tri-snRNP that is ready to reassemble into another spliceosome complex.

Identifier: GO:0000244
Synonyms: assembly of spliceosomal tri-snRNP; spliceosomal tri-snRNP assembly
Parent terms: is a spliceosomal snRNP assembly
Aspect: biological process
Evidence codes: IBA biological aspect of ancestor; IEA electronic annotation; IMP mutant phenotype; ISS sequence or structural similarity

Genes annotated directly (5):
- prpf31 (PRP31 pre-mRNA processing factor 31 homolog (yeast)): involved in, IEA
- prpf6 (PRP6 pre-mRNA processing factor 6 homolog (S. cerevisiae)): involved in, IBA
- prpf8 (pre-mRNA processing factor 8): acts upstream of or within, IMP PMID:23714367
- tssc4 (tumor suppressing subtransferable candidate 4): involved in, ISS; IBA
- usp4 (ubiquitin specific peptidase 4): involved in, IBA
